Organism: Mus musculus
Source: miEAA, NPInter mature

microRNAs (4):
mmu-miR-26b-3p mmu-miR-33-3p mmu-miR-342-3p mmu-miR-742-3p

microRNA set: Txndc9
